Organism: Homo sapiens
Source: Human Phenotype Ontology gene annotations
Further genes annotated only to more specific terms: 2085

Genes with this phenotype in their diseases (73):
- CISD2 (CDGSH iron sulfur domain 2): Wolfram syndrome (ORPHA:3463, frequent)
- FANCE (FA complementation group E): Fanconi anemia (ORPHA:84, frequent)
- TRIM33 (tripartite motif containing 33): Dislocation of the hip-dysmorphism syndrome (ORPHA:2412, occasional)
- RNU4ATAC (RNA, U4atac small nuclear): Microcephalic osteodysplastic primordial dwarfism types I and III (ORPHA:2636, very frequent)
- BRIP1 (BRCA1 interacting DNA helicase 1): Fanconi anemia (ORPHA:84, frequent)
- FANCA (FA complementation group A): Fanconi anemia (ORPHA:84, frequent)
- STAT4 (signal transducer and activator of transcription 4): Pediatric systemic lupus erythematosus (ORPHA:93552, frequent)
- PIGG (phosphatidylinositol glycan anchor biosynthesis class G (EMM blood group)): Wolf-Hirschhorn syndrome (ORPHA:280, occasional)
- FANCG (FA complementation group G): Fanconi anemia (ORPHA:84, frequent)
- FANCB (FA complementation group B): Fanconi anemia (ORPHA:84, frequent)
- EP300 (EP300 lysine acetyltransferase): Rubinstein-Taybi syndrome due to EP300 haploinsufficiency (ORPHA:353284, occasional)
- ERCC4 (ERCC excision repair 4, endonuclease catalytic subunit): Fanconi anemia (ORPHA:84, frequent)
- PIEZO2 (piezo type mechanosensitive ion channel component 2): Marden-Walker syndrome (ORPHA:2461, occasional)
- SLX4 (SLX4 structure-specific endonuclease subunit): Fanconi anemia (ORPHA:84, frequent)
- NSD2 (nuclear receptor binding SET domain protein 2): Wolf-Hirschhorn syndrome (ORPHA:280, occasional)
- PALB2 (partner and localizer of BRCA2): Fanconi anemia (ORPHA:84, frequent)
- FANCC (FA complementation group C): Fanconi anemia (ORPHA:84, frequent)
- FANCD2 (FA complementation group D2): Fanconi anemia (ORPHA:84, frequent)
- CREBBP (CREB binding lysine acetyltransferase): Rubinstein-Taybi syndrome due to 16p13.3 microdeletion (ORPHA:353281, frequent); Rubinstein-Taybi syndrome due to CREBBP mutations (ORPHA:353277, occasional)
- TFG (trafficking from ER to golgi regulator): Hereditary motor and sensory neuropathy, Okinawa type (ORPHA:90117, frequent)
- NELFA (negative elongation factor complex member A): Wolf-Hirschhorn syndrome (ORPHA:280, occasional)
- FANCF (FA complementation group F): Fanconi anemia (ORPHA:84, frequent)
- CYP11B1 (cytochrome P450 family 11 subfamily B member 1): glucocorticoid-remediable aldosteronism (OMIM:103900)
- PLAGL1 (PLAG1 like zinc finger 1): Transient neonatal diabetes mellitus (ORPHA:99886, occasional)
- AGT (angiotensinogen): renal tubular dysgenesis of genetic origin (OMIM:267430)
- ITGB4 (integrin subunit beta 4): Epidermolysis bullosa simplex with pyloric atresia (ORPHA:158684, frequent)
- PLEC (plectin): Epidermolysis bullosa simplex with pyloric atresia (ORPHA:158684, frequent)
- ABCC8 (ATP binding cassette subfamily C member 8): Transient neonatal diabetes mellitus (ORPHA:99886, occasional)
- FANCM (FA complementation group M): Fanconi anemia (ORPHA:84, frequent)
- RFWD3 (ring finger and WD repeat domain 3): Fanconi anemia (ORPHA:84, frequent)
- ATP6V1B2 (ATPase H+ transporting V1 subunit B2): DOORS syndrome (ORPHA:79500, occasional)
- MAD2L2 (mitotic arrest deficient 2 like 2): Fanconi anemia (ORPHA:84, frequent)
- ACE (angiotensin I converting enzyme): renal tubular dysgenesis of genetic origin (OMIM:267430)
- WFS1 (wolframin ER transmembrane glycoprotein): Wolfram syndrome (ORPHA:3463, frequent)
- KDM6A (lysine demethylase 6A): Kabuki syndrome (ORPHA:2322, frequent)
- FAAP100 (FA core complex associated protein 100): Fanconi anemia (ORPHA:84, frequent)
- AGTR1 (angiotensin II receptor type 1): renal tubular dysgenesis of genetic origin (OMIM:267430)
- MID1 (midline 1): Opitz GBBB syndrome (ORPHA:2745, occasional)
- BRCA1 (BRCA1 DNA repair associated): Fanconi anemia (ORPHA:84, frequent)
- REN (renin): renal tubular dysgenesis of genetic origin (OMIM:267430)
- IRAK1 (interleukin 1 receptor associated kinase 1): Pediatric systemic lupus erythematosus (ORPHA:93552, frequent)
- RAD51C (RAD51 paralog C): Fanconi anemia (ORPHA:84, frequent)
- HSPG2 (heparan sulfate proteoglycan 2): Schwartz-Jampel syndrome (ORPHA:800, occasional)
- NFIA (nuclear factor I A): 1p31p32 microdeletion syndrome (ORPHA:401986, frequent)
- FREM2 (FRAS1 related extracellular matrix 2): Fraser syndrome (ORPHA:2052, very frequent)
- MMP1 (matrix metallopeptidase 1): Autosomal recessive generalized dystrophic epidermolysis bullosa, severe form (ORPHA:79408, very rare)
- PIGT (phosphatidylinositol glycan anchor biosynthesis class T): Intellectual disability-seizures-hypophosphatasia-ophthalmic-skeletal anomalies syndrome (ORPHA:369837, frequent)
- CTBP1 (C-terminal binding protein 1): Wolf-Hirschhorn syndrome (ORPHA:280, occasional)
- COL7A1 (collagen type VII alpha 1 chain): Autosomal recessive generalized dystrophic epidermolysis bullosa, severe form (ORPHA:79408, very rare); Recessive dystrophic epidermolysis bullosa inversa (ORPHA:79409, frequent); Localized dystrophic epidermolysis bullosa, pretibial form (ORPHA:79410); 1 more
- CYP7B1 (cytochrome P450 family 7 subfamily B member 1): Autosomal recessive spastic paraplegia type 5A (ORPHA:100986, frequent)
- RAI1 (retinoic acid induced 1): Smith-Magenis syndrome (OMIM:182290, occasional)
- FANCL (FA complementation group L): Fanconi anemia (ORPHA:84, frequent)
- BRCA2 (BRCA2 DNA repair associated): Fanconi anemia (ORPHA:84, frequent)
- UBE2T (ubiquitin conjugating enzyme E2 T): Fanconi anemia (ORPHA:84, frequent)
- KCNJ11 (potassium inwardly rectifying channel subfamily J member 11): Transient neonatal diabetes mellitus (ORPHA:99886, occasional)
- POR (cytochrome p450 oxidoreductase): Congenital adrenal hyperplasia due to cytochrome P450 oxidoreductase deficiency (ORPHA:95699, very rare)
- RASA1 (RAS p21 protein activator 1): Parkes Weber syndrome (ORPHA:90307, occasional)
- GLB1 (galactosidase beta 1): GM1 gangliosidosis type 1 (OMIM:230500)
- FRAS1 (Fraser extracellular matrix complex subunit 1): Fraser syndrome (ORPHA:2052, very frequent)
- COL17A1 (collagen type XVII alpha 1 chain): Late-onset junctional epidermolysis bullosa (ORPHA:79406)
- LETM1 (leucine zipper and EF-hand containing transmembrane protein 1): Wolf-Hirschhorn syndrome (ORPHA:280, occasional)
- B4GALNT1 (beta-1,4-N-acetyl-galactosaminyltransferase 1): Autosomal recessive spastic paraplegia type 26 (ORPHA:101006, occasional)
- ZFP57 (ZFP57 zinc finger protein): Transient neonatal diabetes mellitus (ORPHA:99886, occasional)
- XRCC2 (X-ray repair cross complementing 2): Fanconi anemia (ORPHA:84, frequent)
- SAT1 (spermidine/spermine N1-acetyltransferase 1): Pediatric systemic lupus erythematosus (ORPHA:93552, frequent)
- GRIP1 (glutamate receptor interacting protein 1): Fraser syndrome (ORPHA:2052, very frequent)
- KMT2D (lysine methyltransferase 2D): Kabuki syndrome (ORPHA:2322, frequent)
- CPLX1 (complexin 1): Wolf-Hirschhorn syndrome (ORPHA:280, occasional)
- HYMAI (hydatidiform mole associated and imprinted): Transient neonatal diabetes mellitus (ORPHA:99886, occasional)
- SPP1 (secreted phosphoprotein 1): Pediatric systemic lupus erythematosus (ORPHA:93552, frequent)
- RAD51 (RAD51 recombinase): Fanconi anemia (ORPHA:84, frequent)
- FANCI (FA complementation group I): Fanconi anemia (ORPHA:84, frequent)
- TBC1D24 (TBC1 domain family member 24): DOORS syndrome (ORPHA:79500, occasional)

Phenotype: Abnormality of the urinary system
An abnormality of the urinary system.
Identifier: HP:0000079
Synonyms: Urinary tract abnormalities; Urinary tract abnormality; Urinary tract anomalies
Parent terms: is a Abnormality of the genitourinary system
Child terms with annotated genes: Abnormality of the upper urinary tract (1539); Abnormality of the lower urinary tract (923); Abnormality of the urinary system physiology (1183)
